Organism: Homo sapiens
Source: singleCellBase
Tissue: Spleen

Markers, PMID 31892341 (3):
ICOS CXCR5 PDCD1

Cell type: Tfh, Spleen
Papers: scRNA-seq assessment of the Human lung, spleen, and esophagus tissue stability after cold preservation
